Organism: Xenopus tropicalis
Source: Alliance of Genome Resources disease annotations
Evidence codes: IEA electronic annotation

Associated genes (1):
- ptbp1 (polypyrimidine tract binding protein 1): implicated via orthology, IEA based on PTBP1 (Hsa)

Disease: STAD syndrome
A syndrome characterized by a skeletal dysplasia consisting of advanced bone maturation, short and dysplastic bones, and disproportionate body measurements; facial dysmorphisms and dental anomalies; and neurodevelopmental delays ranging in severity from isolated fine motor delays to impaired intellectual development that has material basis in heterozygous mutation in the PTBP1 gene on chromosome 19p13.
Identifier: DOID:0070699
Synonyms: Masson-Paccaud-Vitobello syndrome; skeletal dysplasia, tooth anomalies, and developmental delay syndrome; STADS
Parent terms: is a autosomal dominant disease; is a bone development disease; is a syndrome; is a Neurodevelopmental Disorders; is a Tooth Abnormalities
